microRNA set: regulation of cell morphogenesis involved in differentiation
Species: Mus musculus
Database: miEAA, miRPathDB GO Biological process mature

microRNAs (2):
- mmu-miR-142a-5p
- mmu-miR-186-5p
